microRNA set: CUGGUAU
Species: Homo sapiens
Database: miEAA, miRBase Seed family mature

microRNAs (1):
hsa-miR-4774-5p
